# Carbofuran

Organism: Homo sapiens
Source: Harmonizome dataset CTD Gene-Chemical Interactions
Set type: chemical
Association: gene-chemical associations by manual literature curation
Measurement: association by literature curation

A 1-benzofuran that has formula C12H15NO3. (Chemical Entities of Biological Interest Ontology, CHEBI_34611)

Genes (21):
TP53, TNNT2, CYP1A2, MYC, FABP3, SOX2, CYP2B6, BCHE, ACHE, CYP3A4, TNNI3, CAT, DCX, CYP2C19, CDK7, GFAP, MYL1, A4GALT, LDLR, IL2, CASP3

Link: http://ctdbase.org/detail.go?type=chem&acc=D002235
